# hsa-miR-19b

Organism: Homo sapiens
Source: miRecords validated targets

Validated targets (5):
- BCL2L11 (BCL2 like 11): PMID 18728182
- CCN2 (cellular communication network factor 2): PMID 20305691
- ESR1 (estrogen receptor 1): PMID 19706389
- FMR1 (fragile X messenger ribonucleoprotein 1): PMID 20435064
- SOCS1 (suppressor of cytokine signaling 1): PMID 18728182
